Organism: Homo sapiens
Source: Harmonizome dataset Rummagene Transcription Factor Associations 2026
Set type: transcription factor
Association: gene-transcription factor associations from automated text-mining of biomedical literature
Measurement: association by text-mining

Genes (45):
- MLXIP (MLX interacting protein)
- ZNF213 (zinc finger protein 213)
- ZNF224 (zinc finger protein 224)
- ZNF783 (zinc finger protein 783)
- ZNF432 (zinc finger protein 432)
- SALL2 (spalt like transcription factor 2)
- HES7 (hes family bHLH transcription factor 7)
- ZSCAN30 (zinc finger and SCAN domain containing 30)
- NHLH1 (nescient helix-loop-helix 1)
- ZNF45 (zinc finger protein 45)
- EMX2 (empty spiracles homeobox 2)
- ZNF558 (zinc finger protein 558)
- ZNF248 (zinc finger protein 248)
- PROX1 (prospero homeobox 1)
- ISX (intestine specific homeobox)
- ZNF714 (zinc finger protein 714)
- MYCN (MYCN proto-oncogene, bHLH transcription factor)
- GCM2 (GCM transcription factor 2)
- ZNF648 (zinc finger protein 648)
- EVX1 (even-skipped homeobox 1)
- MYRFL (myelin regulatory factor like)
- PRDM15 (PR/SET domain 15)
- BHLHA15 (basic helix-loop-helix family member a15)
- ZNF487 (zinc finger protein 487)
- BRF2 (BRF2 general transcription factor IIIB subunit)
- HSFY2 (heat shock transcription factor Y-linked 2)
- RFX3 (regulatory factor X3)
- ZNF157 (zinc finger protein 157)
- MAFG (MAF bZIP transcription factor G)
- NR3C2 (nuclear receptor subfamily 3 group C member 2)
- THAP5 (THAP domain containing 5)
- ZNF543 (zinc finger protein 543)
- CDX4 (caudal type homeobox 4)
- ZNF587B (zinc finger protein 587B)
- ZBTB12 (zinc finger and BTB domain containing 12)
- ZSCAN25 (zinc finger and SCAN domain containing 25)
- DMTF1 (cyclin D binding myb like transcription factor 1)
- RHOXF2 (Rhox homeobox family member 2)
- ZNF222 (zinc finger protein 222)
- GTF3A (general transcription factor IIIA)
- GATA6 (GATA binding protein 6)
- TCF24 (transcription factor 24)
- KLF5 (KLF transcription factor 5)
- TFAP2C (transcription factor AP-2 gamma)
- SALL4 (spalt like transcription factor 4)

Gene set: PMC12464728-HSR2-8-e71283-s008.pdf-359-ZNF497_ZNF497
Study: PMC12464728
